Organism: Homo sapiens
Source: Harmonizome dataset HMDB Metabolites of Enzymes
Set type: metabolite
Association: protein-metabolite associations by manual literature curation
Measurement: association by literature curation

Genes (30):
APOC2, CEL, CES1, CPT1A, CPT1B, CPT2, DGAT1, DGAT2, GPAT3, LIPA, LIPC, LIPE, LIPF, LIPG, LPL, MGLL, MOGAT1, MOGAT2, MOGAT3, MTTP, P4HB, PLB1, PLIN4, PNLIP, PNLIPRP1,
PNLIPRP2, PNLIPRP3, PNPLA2, PNPLA3, PNPLA4

Set: TG(18:1(9Z)/18:2(9Z,12Z)/20:1(11Z))[iso6]
Link: http://www.hmdb.ca/metabolites/HMDB05460
